ribonucleotide excision repair
Candida parapsilosis CDC317, Gene Ontology annotations

The pathway by which a ribonucleotide is removed from DNA and replaced by a deoxyribonucleotide. The ribonucleotide is incised by RNase H2, and further excised by an endonuclease. The resulting 1 nt gap is then repaired by DNA polymerase and DNA ligase.

Identifier: GO:1990516
Parent terms: is a mismatch repair involved in maintenance of fidelity involved in DNA-dependent DNA replication
Aspect: biological process
Evidence codes: IEA electronic annotation

Genes annotated directly (1):
- RNH35 (ribonuclease H2 catalytic subunit): acts upstream of or within, IEA
